# CDP-diacylglycerol-glycerol-3-phosphate 3-phosphatidyltransferase activity

Organism: Rattus norvegicus
Source: Gene Ontology annotations
Aspect: molecular function
Evidence codes: IBA biological aspect of ancestor; IEA electronic annotation; TAS traceable author statement

Catalysis of the reaction: sn-glycerol 3-phosphate + CDP-diacylglycerol = 3-(3-sn-phosphatidyl)-sn-glycerol 1-phosphate + CMP + H+.

Genes annotated directly (1):
- Pgs1 (phosphatidylglycerophosphate synthase 1): enables, TAS; IEA; IBA

Identifier: GO:0008444
Parent terms: is a CDP-alcohol phosphatidyltransferase activity
